Phenotype: Dermatological manifestations of systemic disorders
Species: Homo sapiens
Database: Human Phenotype Ontology gene annotations
Identifier: HP:0001005
Parent terms: is a Generalized abnormality of skin
Child terms with annotated genes: Jaundice (253); Cyanosis (110); Warfarin-induced skin necrosis (2); Plethora (14)
Further genes annotated only to more specific terms: 359

Genes with this phenotype in their diseases (2):
- ATRX (ATRX chromatin remodeler): Neuroendocrine tumor of stomach (ORPHA:100075, occasional)
- GSN (gelsolin): AGel amyloidosis (ORPHA:85448, very frequent)
